# Familial Hyperaldosteronism

Organism: Homo sapiens
Source: DisGeNET, all sources
Class: Disease or Syndrome

Score below 0.1, mostly text-mined (15):
CYP11B2, FLNB, KCNJ5, CLCN2, CACNA1D, CYP11B1, AGT, ATP1A1, ATP2B3, GNA12, PMS2, POMC, S100A6, LGALS14, PPP1R2C

UMLS: C3713420
